Organism: Drosophila melanogaster
Source: FlyBase phenotype annotations (phenotypic class, or the anatomical structure affected)

Genes whose perturbation gives this phenotype (14):
- Akt (Akt kinase): Akt<1> (somatic clone) PMID:12908874
- Antp (Antennapedia): Antp<Ctx> PMID:18367556
- Chi (Chip): Chi<45F> (somatic clone) PMID:20040493; Chi<e5.5> (somatic clone) PMID:20040493
- chico (chico): chico<1> (somatic clone) PMID:10399915
- dpp (decapentaplegic): dpp<s11> PMID:15986479; dpp<s-hc1> PMID:22824425; dpp<s-hc1> PMID:15986479
- eya (eyes absent): eya<unspecified> (somatic clone) PMID:12231630
- ft (fat): ft<8> (somatic clone) PMID:25484297
- hh (hedgehog): hh<hs.PI> PMID:11934850; hh<ts2> (dorsal, heat sensitive) PMID:10331974
- InR (Insulin-like receptor): InR<304> (somatic clone) PMID:12908874
- Pi3K92E (Phosphatidylinositol 3-kinase 92E): Pi3K92E<5W3> (somatic clone) PMID:12908874
- ptc (patched): ptc<hdl> PMID:11934850
- Pten (Phosphatase and tensin homolog): Pten<117> (somatic clone) PMID:12908874
- smo (smoothened): smo<unspecified> (somatic clone) PMID:11934850
- Tsc1 (Tsc1): Tsc1<Q600X> (somatic clone) PMID:18957936; Tsc1<Q87X> (somatic clone) PMID:12908874

Further genes annotated to more specific terms (122):
- Abd-B (Abdominal B)
- ac (achaete)
- Antp::Scr
- ato (atonal)
- aux (auxilin)
- Axn (Axin)
- Bar (Bar)
- br (broad)
- Brd (Bearded)
- bw (brown)
- C15 (C15)
- ca (claret)
- ci (cubitus interruptus)
- ck (crinkled)
- cn (cinnabar)
- cni (cornichon)
- cora (coracle)
- cpw (canopy wing)
- crb (crumbs)
- crm (cramped)
- ct (cut)
- CtBP (C-terminal Binding Protein)
- ctt (contorted)
- cutlet (cutlet)
- dco (discs overgrown)
- Dfd (Deformed)
- Dok (Downstream of kinase)
- dsh (dishevelled)
- dve (defective proventriculus)
- dwg (deformed wings)
- dx (deltex)
- E(spl)m8-HLH (Enhancer of split m8, helix-loop-helix)
- Egfr (Epidermal growth factor receptor)
- emc (extra macrochaetae)
- ex (expanded)
- Fas2 (Fasciclin 2)
- fng (fringe)
- foi (fear-of-intimacy)
- fs(1)M112 (female sterile (1) M112)
- fu (fused)
- gbb (glass bottom boat)
- gig (gigas)
- gl (glass)
- Gp150 (Gp150)
- gro (groucho)
- Gug (Grunge)
- H (Hairless)
- Hdc (Histidine decarboxylase)
- hid (head involution defective)
- hth (homothorax)
- kar (karmoisin)
- l(2)gd1 (lethal (2) giant discs 1)
- lab (labial)
- LanA (Laminin A)
- lfl (little fly-like)
- Lg (Large)
- Lim1 (LIM homeobox 1)
- M(3)80 (Minute (3) 80)
- Mad (Mothers against dpp)
- Mer (Merlin)
- mir-bft (bereft)
- Mlf (Myelodysplasia/myeloid leukemia factor)
- mor (moira)
- N (Notch)
- noc (no ocelli)
- norpA (no receptor potential A)
- numb (numb)
- oc (ocelliless)
- Oce (Ocellarless)
- oml (ommatidialess)
- opa (odd paired)
- Osi19 (Osiris 19)
- ot (outheld)
- P29 (P29)
- pat (patchytergum)
- pb (proboscipedia)
- Pec (Pupilla eccentrica)
- pnr (pannier)
- podK
- pvt (postverticalless)
- pyd (polychaetoid)
- Rab6 (Rab6)
- rdgA (retinal degeneration A)
- rdo (reduced ocelli)
- reticulated (reticulated)
- rmp (rumpled)
- rst (roughest)
- Sb (Stubble)
- sbb (scribbler)
- sc (scute)
- Scn (Scutenick)
- Scr (Sex combs reduced)
- sens (senseless)
- shf (shifted)
- slf (schlaff)
- sn (singed)
- sna (snail)
- sno (strawberry notch)
- so (sine oculis)
- spdo (sanpodo)
- srd (small round)
- ss (spineless)
- su(f) (suppressor of forked)
- Taf1 (TBP-associated factor 1)
- tant (tantalus)
- tfd
- thb (thin bristle)
- toy (twin of eyeless)
- trx (trithorax)
- Two-b (Two bristles)
- Ubx (Ultrabithorax)
- ush (u-shaped)
- vb
- vn (vein)
- w (white)
- wds (will die slowly)
- wg (wingless)
- whh (white head)
- wi (witty eye)
- wt (welt)
- wuho (wuho)
- Zw10 (Zeste-white 10)

Phenotype: adult head capsule
The fused, compact cephalic plates that comprise the adult head, excluding the eyes, antennae and mouthparts.
Identifier: FBbt:00004482
Synonyms: capsula
Parent terms: is a region of integument; is a ventral ectoderm derivative; part of adult external head
Child terms with annotated genes: orbital bristle (16); postocellar bristle (31); ptilinum (1); fronto-orbital plate (3); frons (11); gena (20); occiput (5); postgena (7); rostral membrane (4); vertex (87)
